Organism: Homo sapiens
Source: Harmonizome dataset DisGeNET Gene-Disease Associations
Set type: disease
Association: gene-disease associations curated from genetic association studies
Measurement: genetic association by data aggregation from genome-wide association and other genetic association studies

Genes (32):
LMNA, ENPP1, PTH, TNFRSF11B, FXYD2, ATP7A, ANXA5, CDC73, POMC, CLCNKB, MMP3, KL, KCNJ1, HLA-A, GALNT3, AP2S1, WRN, HFE, GNA11, PDGFRB, ANK1, IL17A, INSRR, ANKH, SLC12A3,
HLA-B, SLC12A1, ATP7B, ALPL, NOTCH3, GCM2, MEN1

Gene list: Calcium Pyrophosphate Deposition Disease
Link: https://www.disgenet.org/browser/0/1/0/C0553730
